Gene set: neoplasm of the gastrointestinal tract
Species: Homo sapiens
Database: Harmonizome dataset GWASdb SNP-Phenotype Associations
Description: A tumor (abnormal growth of tissue) of the gastrointestinal tract. (Human Phenotype Ontology, HP_0007378)
Link: http://jjwanglab.org/gwasdb/gwasdb2/gwasdb2/go_trait/HP:0007378
Set type: phenotype
Association: gene-phenotype associations by manual GWAS curation
Measurement: genetic association by data aggregation from genome-wide association and other genetic association studies

Genes (448):
ADH1B APOE ADH7 HELQ NAA25 ADH1C RBMS3 HLA-DPA1 COL5A3 PLCE1 MSH5 ALDH2 CWF19L1 IL33R HLA-DPB1 HELZ2 SAXO5 FCRL5 OPRD1 TOMM40 LPA HECTD4 CHEK2 PRKAA1 HLA-DQB2
SMAD7 LDLR RUNX1 ACAD10 HEATR3 SLC52A3 PDE4D KIF1B PSCA C2 DNAH11 BARX1 CRTC1 PLOD3 XBP1 CHRM2 ADH4 HLA-DQB1 ST6GAL1 FCRL6 PTPDC1 DEPDC5 MUC1 HLA-DQA1 MICA
POU2AF3 LRFN2 POU2AF2 TRAFD1 BRAP CCDC63 SMG6 PTPN2 SLC22A17 KIF16B CDKAL1 STAT4 FRMD4A LAMA5 CADM2 FGF12 ITPR2 POLD3 GRIK1 KHDRBS2 PES1 SYK SCUBE1 ESRRG HMGCR
NANP ZBTB20 HECW1 ERC2 GRID1 KCNQ2 RHPN2 CSNK1A1 SLC2A9 CNTN5 ATXN1 LINC01621 HSP90AA6P SLC22A3 CDH1 NOC3L ABCG8 GRIN2A MLPH MYNN SLC39A6 DCC ADCY2 SLCO1B1 C1orf21
CCND2 WHRN RELN LAMC1 SEMA5B OCA2 TMC1 GREM1 MTAP PEBP4 CDH17 MTMR6 FKBP1A MCC KANK1 CLN3 WWOX SREBF2 DGKH TFDP1 IKZF3 ALDH1A2 TBX3 TSPAN11 ZFAND5
SGF29 TEX41 FAM167A ST6GAL2 CUBN IL18R1 JAZF1 AMPH TBL2 TRPC4 ABCC8 CNTN4 HSPA12A AGBL4 MTX1 LRP1B DIP2B TRIM46 SULT1A1 PTPRM ATF1 POSTN USP18 DOCK9 JAZF1-AS1
CACNA2D3 SOX6 SLC12A2 APBB1IP AXDND1 ATXN2L LGR4 SPNS1 BBX TPH2 DCBLD1 LOC646762 ADH1A THOC5 CLYBL TRPM3 IL1RAP SPARCL1 EFCAB11 SYNJ2 GJA3 BCAT1 CHD6 CALCR MALRD1
ARHGEF10L LINC00303 HCG18 DOCK2 SLC51A ABHD6 ECPAS AGBL1 APOC1 RUFY4 ZKSCAN1 CLPB OSMR SLC44A5 SMARCAD1 SH2D4B KIAA0825 COL5A1 CELSR1 GNAI2 ZFAND4 CNTNAP2 SMAD6 BPTF ABTB2
FER1L5 XDH CYRIB PTPRJ TRAPPC9 BACH2 APP CPS1 KLHL32 FRMD3 CXCR2 HIKESHI MECOM RIC1 ADH6 CD163L1 CCDC117 SMTNL2 TSC22D2 BDNF-AS GUCY1A2 FADS1 FRMD5 PCDH7 SUPT3H
AIG1 MDGA2 MAP2 MAGI1 RYR2 GALNT1 SPMIP2 ARFGEF1 EGFR SHLD1 KCNIP1 MTMR3 TDRD9 MTHFR EDAR PSD3 ATP10B SYNJ2BP ADARB2 KIRREL3 ELMO1 PXDNL ADAMTSL3 ERBB4 CYP2C8
PCDH9 CHST11 ZNF385D ANKFN1 TPK1 NRXN3 CHD9 BMPR1B PC USP45 PAX2 SLX9 DEUP1 RPS6KA2 SDHAF3 LHPP KCNJ3 NRG3 AOX2P CADM1 ALPK3 PTPRD GRIN2B MFHAS1 THSD7A
LILRA4 FBXO11 ARMC8 CETP MEMO1 LINC00540 DCLK1 SOX5 RSU1 LIFR ZEB1 PODXL PTPRT NGEF ASS1 LDB2 EIF3E C6orf89 FBLN1 SEZ6L TFEC SRD5A3 COL13A1 ADCY10 CASC15
RIT2 CNMD TBC1D22A KIF13B PRR16 LIMCH1 DOP1A KIAA1217 GBA3 MACROD1 AJAP1 KIAA1549L SCHIP1 AKNAD1 HS3ST4 SORCS1 ABCC11 GARIN1B LOC339862 SERPINB11 PCDH15 UMODL1 HERC6 ABCC2 CAPN13
GLIS3 ASPA UBE2W KCNB1 TMEM132D IQCJ NTM ATP6V1E1 MAD1L1 ASTN2 SBF2 ELOVL6 LAMA2 LUZP2 LOC728755 ZKSCAN2 C2orf66 PGAP1 ZHX2 TMCC1 ANKS1B TOX NKAIN3 FAM163A CCDC174
SEMA3E GALNTL6 MTR PDZRN3 SEMA4B DCAF4 TMEM165 MACROD2 MICOS10-NBL1 CLOCK FAM111B SRGAP1 DAB1 SAMD3 LYN FRMD6 CFAP61 ARHGAP15 ITGB2 TRMT9B THADA SLC9A9 CD38 TTN KMO
SCN3A LINC00578 CSPP1 MAN2B2 SLC8A1 SGCD PADI3 PARD3B CFAP299 SLIT1 ABCC5 CTIF NXPH1 UTRN FGF6 SGK1 OSBPL1A PELP1 SNAP25 NUP160 SNCA ENTREP2 CLIC5 IRAK3 LRP5L
SPTBN1 EPHB1 PLCXD2 ROS1 PDCL2 CHD2 OSBPL10 IKBIP APAF1 TNC VWA3B POGLUT2 CCDC88C MYPN MAB21L4 TMTC1 LY6K ABCA8 PCNP ZFYVE1 OTX2-AS1 SPATA6L SLC2A5 ERC1 DSG3
TCF3 MYO3A SAXO6 CPM CACHD1 CAMTA1 HSD17B7 ELP2 NCKAP5 NBEA RBFOX3 LINS1 NRDE2 ZBTB11 FLJ45872 AOX1 ARHGAP18 C15orf32 TGFBR1 DSCAML1 ISX ANXA11 MIR99AHG
